# STAT3 18555785 ChIP-Seq MESCs Mouse

Organism: Mus musculus
Source: Enrichr library ChEA 2022
Set type: target genes near binding peaks of a transcription factor in ChIP experiments
Resource: https://maayanlab.cloud/chea3/

Genes (1485):
Hap1 Psmd12 Cep250 Emp1 Gpr139 Dnmbp Galnt9 Gosr2 Utrn Rab27a Psen1 Eea1 Plcl2 Cfap263 Pdcd6ip Dnajc19 Creb3l3 Hip1r Pebp1 Shcbp1 Hpgd Kif26a Degs2 Neurod4 Nfxl1
Fem1b Epas1 Twf1 Robo1 Fbl Kcnh1 Clic4 Gdf15 Nhlh2 Glis3 Cstf1 Mff Gbgt1 Chrnb1 Ndufs1 Metap1 Prkce Sgsh Dctn6 Pawr Dap Olig2 Dok5 Bad Igfbpl1
Wwc1 Fmnl2 Myc Mrps12 Spred2 Arl13b Slc10a6 Slc38a12 Ajap1 Pgs1 Igfl3 Lsm14a Chrm4 Gpd1l Lrrc8c Armc1 Esm1 Vtn Tbx20 Arl6ip5 Csnk1a1 Rab3gap2 Abcc5 Eya2 Slc25a26
Nfkb1 Klhl6 C1d Adcy7 Pdlim7 Pip4k2c Agpat3 Inpp5d Plec Gpr3 Epsti1 Mapkapk3 Akap1 Tpo Ccndbp1 Ints10 Mmd2 Pard3b Rprd1a Slc10a2 Rbp7 Trim62 Cdh3 Fbxl5 Muc20
Psmd2 Hnrnpa2b1 Sfxn1 Kctd17 Sf3b1 Pou4f1 Cpsf4l Intu Cope Kcnu1 St6gal1 Ralgapb Sertad3 Ehf Tet1 Ccdc60 Tnip2 Tox3 Igbp1 Tsga10 Lamc2 Mmp28 Rbbp8 Oprd1 Pfkl
Egln3 Igfbp3 Cdk15 Maml2 Clec12b Smyd3 Rbpj Il1a Pou3f1 Ext1 Dmrta2 Nudt3 Cdk12 Vps28 Glrx3 Reep3 Klf2 Cd14 Rapgef1 Nudcd3 Tmem209 Ipo5 Fmn1 Cand2 Slc9a9
Smad7 Taf11 Nmnat2 Clp1 Oplah Usp27x Diras2 Hmg20a Slc75a1 Hspa12b Camta1 Slc35f4 Crabp1 Pcdh15 Gabrr1 Atg2a Arid4a Ctcf Cit Sec61g Kif1b S100a16 Cmas Eif4enif1 Gdap1
Bcas1 Slc45a2 Nek2 Efcab10 Ficd Mael Pgf Tiam1 Gabrd Ass1 Styxl1 Pdzd9 Got2 Sema3d Ptprh Zan Tmem215 Ednrb Eif1b Arhgef2 Slc25a36 Zbtb10 Dscaml1 Ptprt Pcdh1
Mbnl2 Rab3c Ndufv2 Rpain Cuta Plekho2 Dync1li1 Med14 Xtbd1 Ube2d2a Scn5a Fshr Vegfc Cwc22 Fa2h Faah Irx6 Golga7 Tbcc Ifit1 Nrf1 Ndufs4 Tmem38b Rpl11 Grb10 Alg14
Slc2a2 Glce Rybp Mttp Ccnl1 Ptpn13 Cyp4b1 Gabrp Lrch1 Arhgap32 Mreg Armc10 Tecpr2 Nefl Sp7 Has3 Id4 Slc25a12 Atg2b Nufip2 Notch1 Lgals12 Nbr1 Nbeal1 Gna14
Nppc Prss23 Igsf10 Foxk1 Sesn3 Ttc9 Pou4f2 Drg2 Ifng Qtgal Gbp4 Ndufa8 Gstt2 Csnk1e Usp9x Ssx2ip Matn4 Sirt7 Hcrtr1 Chat Dennd5b Chit1 Epx Tpte Ldb1
Mbl2 Casp12 Cxcr1 Bfar Sox2 Oxr1 Fut9 Ezh2 Chaf1b Lyrm7 Vps8 Rab6b Hoxc12 Clrn1 Cabp1 Fry Asns Efna2 Ktn1 Myadm Ift81 Tmem98 Epb41l2 Brd1 Nfib
Sik3 Slc9a3 Esrrb Bend4 Jazf1 Pds5a Arid5b Adamts16 Mtdh Slitrk6 Pon1 Xkr7 Sack1h Fbxo34 Cstf3 Krt16 Tppp3 Tmeff1 Scarb1 Rps24 Eif3h Cntn6 Ubr2 Sall1 Wdr1
Ubl3 Cox7a2l Esrp2 Pdzrn4 Plxna1 Olfm4 Dlc1 Gast Ccin Zfand2a Sgk1 Pbxip1 Paics Ky Bcl2l14 Mgat4c Fxn Itgb4 Pwwp2a Agpat4 Slc14a2 Nmur2 Pigl Rbm19 Sdc4
Cnr1 Hspa1l Slco3a1 Fnbp1l Tns1 Mdm4 Por Lrrn3 Phyhipl Cyth4 Ankrd55 Slc6a6 Bbs9 Trerf1 Sox1 Trps1 Arap3 Dync2li1 Gcc2 Cntn3 Nagpa Cggbp1 Pcbp1 Serinc2 Csrnp2
Tcp11 Mapt B3gnt7 Mtr Nrg1 Ska1 Cytl1 Dhx35 Nmur1 Lgi1 Afmid Rusc2 Myo5c Sgms1 Sipa1l3 Casp9 B4galt6 Chka Pdyn Slc2a3 Cga Csnk2a1 Ppp1r12c Glra3 Epha2
Adam9 Scube3 Crispld2 Gprc5b Egf Ccl17 Mapk9 Arl5c Nme2 Zbtb8os Sh3pxd2a Lrig3 Thra Lpp Tpd52 Tns3 Ylpm1 Xpo1 Bcdin3d Bcat1 Rnf34 Myl6 Dad1 Igsf3 Phc1
Nipsnap1 Hpcal1 Actl6b Ebf1 Crygs B4galnt3 Got1 Yap1 Birc5 Cacna1a Odc1 Ube2h Trh Lrrc9 Dsc3 Rapgef4 Xbp1 Bccip Arhgap27 Ablim1 Nudt21 Trim2 Sec63 Angel1 Slk
Ntm Pgap2 Ninj2 Ddc Psmd7 Dlg2 Abcg4 Ifi27 Lrrc30 Smg7 Cdc34 Cops7a Hus1 Trim24 Foxj2 Sin3b Rnf135 Csnk2a2 Gng13 Tnfaip8l3 Tmprss12 Rhbdd2 Eya1 Rtn4 Myo9b
Oxsm Myof Tbcel Cd83 Rnf220 Fcho1 Cpne8 Plscr1 Ferd3l Gtf3c5 Acbd3 Kif14 Phf21a Bmf Vdac3 Chst7 Myo3b Aebp2 Ube2l6 Slc35b4 Popdc2 Il33 Atp1b1 Socs7 Rhbg
Hnrnpa3 Sap30l Mgst2 Cxxc5 Pou5f1 Extl1 Stk17b Wasf3 Igf2bp1 Arl5a Med8 Senp2 Rreb1 Plekhg1 Lcor Irx3 Ahdc1 Calhm2 Rims3 Stk38 Nf2 Plrg1 Eif2b5 Dnajc11 Gpr101
Mmp20 Cox7c Celf4 Col14a1 Naa20 Egr4 Ssbp2 Ddx20 Elof1 Hadh Trim60 Uba7 Tbx3 Nebl Uxs1 Bicd2 Ube3b Ubfd1 Barx1 Ly86 Mrps33 Meis1 Myb Rai1 Dhx32
Gale Decr2 Tomm20l Anxa10 Igdcc3 S1pr2 Trip11 Jrk Paqr8 Grik3 Pcdhga9 Snx11 Nnt Dock4 Neurog1 Trim33 Ppm1h Ldhb Rtel1 Meis2 Klf9 Tox Chrdl2 Aldh1b1 Dlx2
Avpi1 Nipal4 Cdc42bpg Otud7a Hs6st1 Ttc8 Msi2 Ltbp4 Tet2 Pkd1l2 Nfu1 Ksr1 Far1 Terf1 Cass4 Tmem108 Adck2 Timp3 Ldlr Tnfsf8 Igf2bp3 Dnajb12 Ctnnd1 Celf2 Shb
Cnot4 Flt3 Gxylt1 Myo16 Srp68 Terf2ip Wnt4 Cnpy1 Ppard Id2 Lrrc66 Esr2 Patz1 Fhod3 Eno2 Ankrd33 Txn2 Smarcad1 Prkar1b Ctnnd2 Lamp3 Hspb1 Pop4 Ngf Yes1
Klhl31 Zbtb24 Adcy1 Pml Slc6a7 Socs2 Klf3 Gabra5 Cdk18 Nmi Plekhf2 Fhad1 Arhgef12 Rps26 Polr2f Sgsm2 Naa30 Rtn4ip1 Gria3 Crot Wdr41 Mpv17l Prdm1 Fez2 Dio2
Zmat4 Mad1l1 Pdgfb Ampd3 Cdk6 Sohlh2 Bphl Adamdec1 Rpgrip1l Epha7 Gsg1l Cdk19 Pnpt1 Sst Il7 Btbd9 Rbbp6 Zfr Col13a1 Atxn3 Ptpre Nos1 Nfat5 Immp2l Tle3
Hdac4 Tyrp1 Atic Blvra Chrnb4 Cast Khdrbs3 Vwf Sntb2 Haus8 Pde4d Laptm4a Tecrl Ykt6 Smarcd3 Spryd4 Rab14 Hs3st3b1 Ankmy2 Lzic Pabpc1 Nt5m Gtf3c3 Afg3l2 Dym
Bckdhb Tmed1 Btf3l4 Mllt3 Pld1 A2m Kif5b Gadd45g Ttc21a Nacc2 Cdh18 Rfng Atp13a2 Vwc2 Nudt4 Clec2l Snx10 Nudt12 Rai14 Cbln4 Trim8 Arhgap6 Begain Tmprss11f Spesp1
Arhgap29 Grin2a Cdc6 Rps29 Zfand3 Gja8 Rsph1 Taok3 Sdc3 Nwd1 Nrp2 Fank1 Rbm17 Pex5l Golph3l Dsg2 Sntg2 Pim1 Klf4 Laptm4b Amz2 Nck2 Thap1 Stk39 Acy1
Krcc1 Rpap3 Slc22a23 Umodl1 Dusp5 Igf1 Nat1 Gata6 Uggt2 Ptpn11 Orai1 Dpys Fam181b Traf3ip2 Dlgap1 Snx16 Mmp21 Anln Hspa8 Sgpp1 Pax7 Scn8a Rbm14 Bche Foxo1
Bcl2l11 Utp15 Apcdd1 Slc1a4 Npl Slc26a9 Megf11 Pkhd1 Col22a1 Ripk2 Arid1a Qrich1 Cux2 Atp8b4 Slc16a7 Mr1 Anp32e Rgl1 Sv2c Oit3 Skap2 Yy1 Osr1 P4ha3 Prdm16
Fam76b Tgfb3 Gpbar1 Elmo1 Ddx56 Ccdc6 Bank1 Hormad1 Trdn Fam110b Csmd1 Slc45a4 Atp1b2 Cep78 Ppp2r2c Arhgap15 Rpl14 Stx16 Snapc1 Nr5a2 Tbc1d15 Gpm6a Lsm6 Cenpv Nubpl
Impact Mpl Uhrf1 Creb3l2 Palmd Cryba1 Tmem135 Pkn2 Cdh8 Sgcd Mctp1 Adam11 Tnfaip8 Hus1b Ldb2 Creb3 Gprc5a Glp1r Ptpn3 Atp10a Sorcs3 Wac Emid1 Lmx1a Prok2
Pkd1 Klf12 Ryk Crtc1 Wasf2 Trim56 Micall2 Rtkn2 Prelid2 P2rx4 Fancl Rabgap1l Mitf Ran Hspa1b Rgma Klhl11 A4galt Sh3tc1 Fam47c Tarbp2 Rhoq Pabpc4l Rbm18 Rassf3
Wdr18 Atp8a2 Rnf38 Stmn4 Ebf3 Foxo3 Csf3r Smad6 Urb2 Spry4 Casp3 Ube2u Tmem114 Gas1 Fam43a Arl4a Alkbh5 Cd9 St3gal3 Reln Atp2a1 Gmip Kif21b Myl2 Slc4a3
Grp Zmiz2 Pan3 Ppp1r1a Parp8 Supt3 Crtac1 Foxd3 Tmx1 Wasf1 Pkp4 Elovl5 Akap6 Lmo7 Tmem115 Ubc Dmrt1 Tbca Gpc6 Scn3b Crim1 C2cd3 Pcsk1 Uchl1 Mrpl45
Rasgrp4 Kidins220 Cpxm2 Actrt2 Glg1 Rps6ka1 Tmem201 Rel Pik3c3 Nars2 Tmem106a Cabp7 Ipp Gcnt2 Ell3 Fbxo15 Tmprss13 Nkx6-1 Mettl4 Smap1 Coro1a Tfg Tmem131 Cdc73 Pappa
Galntl6 Upp1 Ndufaf1 Galns Card10 Zc3h11a Lrp1b Srpk1 Chst2 Gnat2 Fxyd4 Cntnap2 Prim1 Ercc4 Zfpm1 Flrt3 Pnma5 Cpne2 Nkx6-3 Zhx2 Nxph1 Eif2b3 Atf6 Dnajb11 Cited2
Rrs1 Foxr1 Yif1b Pde9a Pmvk Stat3 Olig1 Etv5 Cyb561 Pdzrn3 Pik3r1 Dppa3 Nlgn1 Mapk14 Mapk13 Phc3 Dnttip1 Slc1a7 Glis2 Pramex1 Enah Lect2 Klhl8 Arsa Cecr2
Kif26b Stat4 Treml1 Aif1 Stat1 Ckap4 Bnip2 Rps13 Akt2 Myo10 Otud3 Lmnb1 Lamc1 Aamp Zfp36l1 Susd2 Umps Nampt Elovl4 Wfdc3 Pdgfc Lyrm1 Slc15a4 Efemp2 Nudc
Frk Lrp12 Rxfp2 Sec23ip Acadm Pura Agap3 Sec61a1 Foxd2 Ncoa3 Ggt6 Thsd7a Atp2a3 Slc7a1 Slc26a8 Lpin2 Thrb Mylk3 Dusp12 Bcl7a Camk1g Glul Xpo6 Parp6 St3gal4
Rnd3 Pnkd Itga6 Ttc39b Ccnk Ndufaf4 Cobl Tmprss3 Adamtsl1 Mapk10 Eml5 Ptgr2 Sfmbt2 Ddhd1 Nqo1 Pbx1 Etv6 Tmpo Atp1a1 Ube2g1 Hhat L3mbtl3 Nup153 Wipi2 Epha4
Fbxl17 Nid2 Tead4 Plcxd1 Pex19 Itsn2 Tbl1xr1 Eif5a Stk11 Csrp1 Rhog Zfr2 Col24a1 Sh3bp1 Kif3a Mphosph9 Rps15a Hibch Rpn2 Pcdh18 Cyb5b Eya3 Prdm8 Hk2 Cox6c
Kdm2b Gbx2 Cbln1 Brd7 Zmiz1 Tuba1a Herpud2 Amn1 Fam174b Tnfaip6 Tcf4 Abtb1 Map3k14 Npepps Srrm2 Gnl2 Rbms3 Esyt3 Phtf2 Adam7 Nfyb Abl1 Slc38a9 Socs3 Pfkp
Rbm34 Fasn Efr3b Cbx5 Fbxo11 Mark1 Krt14 Agr3 Olfml3 Mcf2l Klhl25 Hgd Ostf1 Cd2ap Plekhg6 Kynu Med4 Myh9 Arhgef10l Hlx Klf6 Nfkbiz Tac4 Dhcr24 Myl10
Dennd4a Ticam2 Dmrta1 Rrp12 Ccdc150 Dppa2 Limk2 Hyi Hps3 Atf7ip Pcdh9 Auts2 Pik3r5 Slc38a6 Oxsr1 Slc39a8 G2e3 Serac1 Ing1 Mkrn1 Napepld Mms19 Gpr19 Ncam2 Golga5
Gins3 Mta2 Ankrd12 Abi1 Ttll8 Adamtsl5 Ccdc88a Ablim2 Slco2a1 Xkr8 Trak1 Osm Nipsnap3b Clcnkb Vamp1 Acvr1 Camk1d Stx2 Lmx1b Ccdc68 Lman1 Ddx60 Ccdc22 Epb41l3 Aqp9
Lemd2 E2f7 Gadl1 Chordc1 Anxa3 Fbxo21 Pop5 Cdkl4 Ubr5 Cdh2 Il27ra Serpina11 Epyc Ntrk3 Prkaa2 Elavl4 Mta3 Gap43 Apobec4 Wdr27 Srrm4 Zmynd8 Dusp6 Sec23a Chsy1
Txndc8 Scamp5 Snrpc Pitpnc1 Pim3 Dmd Cbr4 Ndfip1 Dct Clec14a Als2cl Rnls Cxcr5 Ppm1l Arfip1 Ccdc138 Mfap5 Creld2 Foxg1 Rps16 Acvrl1 Ufm1 Sdhc Zfp90 Epb41l4a
Dhrs7 Frmd8 Kras Zkscan2 Usp7 Fhdc1 Scrt2 Cdyl Cnnm1 Trappc5 Haus1 Dlgap3 Igsf21 Serpine1 Smyd1 Sema7a Helb Tshz3 Oat Csad Mtpn Eda2r L1td1 Mbnl3 Eln
Galm Gprc5d Ier2 Trpv2 Fgf9 Tbc1d13 Mast4 Ankrd11 Cartpt Pknox2 Rab3il1 Tpr C2cd4b Gfpt2 Zc3h12a Med18 Xrra1 Tlx1 Usp38 Heg1 Cradd Nr1d2 Cst7 Cdkn1a Hhip
Cd93 Cnot6 Zbtb38 Pdk4 Farp1 Slc25a13 Flot2 Slc8a1 Rptor Fkbp5 Sf3b5 Blnk Slc39a10 Foxp4 Ptprs Cyp7b1 Ttll6 Tnfrsf17 Tcf7l2 Sulf2 Spag4 Cbr3 Pax2 Wnt5a Gabbr2
Srp9 St6gal2 Prdm9 Wnt5b Tfam Bmp2k Dst Mrps28 C1qtnf1 Fpgt Dach1 Map4k3 Gdf11 Mycn Stmn1 Padi3 Kcnk12 Ddx42 Herc1 Hspa9 Nxn Vapb Gnb1 Lifr Opn5
Ndufa10 Synpo Fzd8 Cnnm4 Rrp8 Pax5 Rnf157 Tff3 Stard3nl Trim71 Fam124b Pipox Wwp2 Spic Ube3a Htr2a Chd2 Tmem144 Hcn4 Hook2 Gpr26 Hs3st2 Ranbp2 Shroom3 Cd86
Prdm14 Rpl38 Alx4 Vrk3 Sox4 Fam50b Stx11 Rap2a Coq3 Spopl Calcoco1 Tuba1c Dyrk1a Ngfr Klhl28 Col4a6 Slitrk5 Ltk Ivns1abp Prr5 Cnn2 Hace1 Pygm Gata2 Tshz1
Hp1bp3 Lipg Slc25a16 Dstn Pcdhgc5 Nkx2-5 Timcc Slc20a2 Trip12 Eif1 Uck2 Tbc1d1 Slc44a5 Cbfa2t3 Speg Rbx1 Haao Cd8a Zdhhc6 Pprc1 Slc9a4 Zwint Sel1l3 Ube2o Gnpda1
Gsta3 Map3k13 Zfand1 Slc38a3 Med23 Git1 Elk3 Kcnh8 Hsdl2 Cdkal1 Phkb Daam1 Dram2 Zfhx3 Pcmtd1 Hells Psapl1 Syt13 Syt6 Hipk4 Cox5b Olfm1 Pcyt1a Tctn1 Ndst1 Lhpp
Arap2 Poli Smad2 Fbrsl1 Pak2 Ythdf1 Irx5 Rit1 Ina Raf1 Ric8b Chn2 Wdr12 Jarid2 Ncln Kcnj12 Ddx24 Prmt8 Zscan20 Angptl1 Orm1 Mtmr12 Sfxn5 Rcc2 Ppp1r9a
Rph3al Tmem40 Serinc3 Rbm47 Ark2c Fbxo16 Akap13 Syt9

Study: PMID:18555785
